Gene list: NCIH3255_LUNG
Species: Homo sapiens
Database: Harmonizome dataset CCLE Cell Line Proteomics
Description: Lung Adenocarcinoma cell line (Cancer Cell Line Encyclopedia)
Link: https://depmap.org/portal/cell_line/NCIH3255_LUNG
Set type: cell line
Association: gene-cell line associations by differential expression of genes across cell lines
Measurement: protein expression by mass spectrometry

Genes (329):
ROR1, ASMTL, TRMT11, MPHOSPH9, SPICE1, DNAH9, OXSR1, SPART, TBC1D15, TRPS1, MLLT10, ART4, ANKRD16, ITGA6, SACK1F, PARP16, TRIM29, BICC1, PLXNA3, NCOA2, CDC25C, TBC1D5, UBE2J2, MTDH, ZNHIT1,
FKBP8, PLXNB3, SLC6A2, MVB12A, VPS36, PLEKHG2, NT5C3A, KLF5, RNF7, BUD13, CBL, NOL7, COL6A2, TMEM51, SHOC2, PPP2R2A, PML, FZD1, MYO1G, HEXIM2, CKAP2, R3HDM4, CINP, CAMK2B, RAB35,
YBX1, PDSS1, PITHD1, BZW1, NR3C1, DHFR, CHMP7, TBC1D7, RAP2C, EHD2, IGKC, CMTM7, FAM171A2, SRPRA, DDX42, AXL, NR5A1, H2AC21, LGALS1, MTMR10, ESPL1, CCDC57, DENR, HSPH1, SIRAL2,
RTN2, ALDH1A3, CACNA1A, MAN2A1, RPS21, AKNA, CENATAC, SCLY, MAVS, TPD52L2, TIMP2, RPAP3, MRPL9, SNX17, CYB5R2, CARD10, PTEN, BTAF1, HSDL2, DHX38, UBA52, RBM22, ESYT1, SERPINB9, ARL2,
C2orf68, PACC1, UMPS, CEBPG, NIT2, SKA1, IFT46, ANXA8, KBTBD11, NUP107, PIK3CD, AP4B1, POLR3C, RFFL, SUN1, LRP4, RFC1, IBA57, MTMR6, THOC6, PARK7, ZWILCH, SLC6A8, RBM6, SLITRK6,
NUCB2, LENG9, PGM2, MCRIP2, HACL2, VTN, CNTNAP1, UAP1L1, USF2, MYORG, LIAT1, CNOT6L, LRP11, CDS2, NIBAN1, HSPA8, KRT82, STAMBP, PLXDC2, MLX, CHCHD7, ACOT7, HNRNPM, HMGN5, TENM3,
NCBP2, SYBU, PICALM, TPD52L1, RBBP5, AHSG, NEFM, CCDC9B, WASF1, HOOK3, PON2, MZT2A, AAGAB, LRRC42, TMEM181, GAB1, RPL36AL, PSMA8, ADAR, MAT2B, ELP2, PTMA, POLR2C, DSG2, NCAM1,
ALG11, FLNA, FIP1L1, VPS51, CAPN7, SPARC, NR2C1, CHFR, RAB27B, NLRP2, MRPS11, GAS2L1, TNFAIP2, RAI14, ENTR1, SUGCT, COPE, ARHGAP17, LARP1, SPC25, CDK17, STK36, SNRNP200, SMG8, TMEM258,
LZTR1, MAGED2, F2R, NFATC2IP, KRT1, QSOX2, ALKBH3, PIAS1, YBX3, SLC12A2, PAIP1, RANBP1, TIMM21, VSIR, M6PR, KIF5B, RTEL1, SLC4A7, SHC1, FZD7, TSR3, KIF2C, RBMXL2, RNASEH2A, CAVIN1,
TRIM21, SLC4A2, MAOB, STMN4, SOAT1, SIAH1, ST3GAL4, LDAH, LCOR, ITIH4, NXF1, RPLP0, GATA2, GSTP1, KRT6B, DUSP22, MICU2, DECR1, CACUL1, CHMP2A, JPT1, SCHIP1, FABP7, MCL1, EIF5A2,
CBX8, UBA7, STRBP, ASH2L, KLHL12, DCAF16, ITGA5, WDR75, DGS2, CIP2A, B4GALT1, PIK3C3, HDAC2, SLTM, LPIN2, VGLL1, CNOT12, ARL2BP, PDK3, HSP90B1, PDIA3, DNAJC15, SLC39A6, SLMAP, ELOVL1,
OXLD1, ANKRD27, HEATR3, OSBP, PDE12, TMPRSS4, CACNA2D1, DYNC1H1, RAB3IL1, COMT, NDUFS4, ARHGEF17, AIF1, TRABD, CUEDC1, CSN2, CCDC86, RGP1, ZNF207, URM1, OXNAD1, TBC1D20, RNF166, NDUFB6, TRIM33,
PELO, RASAL2, RTN3, SRP19, PPP6R1, SLC16A3, ICA1, NCKIPSD, CELF1, MEF2D, MAML1, CPNE1, PPIL4, FCSK, EIF4E2, SFMBT1, BLOC1S4, DNAJC11, TRADD, PPP2R2D, SSR1, LMNA, PCGF1, COL8A1, YARS1,
DENND10, ZWINT, DHX37, SEPSECS
